# MP_ENLARGED_PROSTATE_GLAND

Organism: Mus musculus
Source: MSigDB 2026.2.Mm, Mammalian Phenotype Ontology

increased size of the gland in males that secretes part of the seminiferous fluid

Members (17):
- Akap12 (A kinase anchor protein 12)
- Atl3 (atlastin GTPase 3)
- Cdkn1b (cyclin dependent kinase inhibitor 1B)
- Cyp19a1 (cytochrome P450, family 19, subfamily a, polypeptide 1)
- Dync1li1 (dynein cytoplasmic 1 light intermediate chain 1)
- Eaf2 (ELL associated factor 2)
- Elac2 (elaC ribonuclease Z 2)
- Fgfr2 (fibroblast growth factor receptor 2)
- Lhcgr (luteinizing hormone/choriogonadotropin receptor)
- Pgbd1 (piggyBac transposable element derived 1)
- Scrib (scribbled planar cell polarity)
- Thbs2 (thrombospondin 2)
- Tmprss11a (transmembrane protease, serine 11a)
- Ulk3 (unc-51-like kinase 3)
- Upk1a (uroplakin 1A)
- Usp11 (ubiquitin specific peptidase 11)
- Wdr77 (WD repeat domain 77)

Exact source: MP:0004958
